inner ear disease
Mus musculus, Alliance of Genome Resources disease annotations

An auditory system disease that is located in the part of the ear that contains organs of the senses of hearing and equilibrium.

Identifier: DOID:2952
Synonyms: inner ear diseases; Labyrinth Disease; labyrinth diseases; labyrinthine disease
Parent terms: is a auditory system disease
Child terms with annotated genes: sensorineural hearing loss (330); otosclerosis (22); vestibular disease (30); otitis interna (1); cochlear disease (5)
Further genes annotated only to more specific terms: 343
Evidence codes: IEA electronic annotation

Associated genes (2):
- Cenpb (centromere protein B): implicated via orthology, IEA based on CENPB (Hsa)
- Trmu (tRNA 5-methylaminomethyl-2-thiouridylate methyltransferase): implicated via orthology, IEA based on trmu (Dre)
